# TG(20:3n6/22:5(7Z,10Z,13Z,16Z,19Z)/22:6(4Z,7Z,10Z,13Z,16Z,19Z))

Organism: Homo sapiens
Source: Harmonizome dataset HMDB Metabolites of Enzymes
Set type: metabolite
Association: protein-metabolite associations by manual literature curation
Measurement: association by literature curation

Genes (34):
APOA1 APOA4 APOA5 APOB APOC3 APOE CD36 CEL CES1 CETP CPT1A CPT1B CPT2 DGAT1 DGAT2 LIPA LIPC LIPE LIPF LIPG LPL MGLL MOGAT1 MOGAT2 MOGAT3
MTTP P4HB PLB1 PNLIP PNLIPRP1 PNLIPRP2 PNPLA3 PNPLA4 SLC27A1

Link: http://www.hmdb.ca/metabolites/HMDB53987
